NONMMUG016711
Mus musculus, miEAA, NPInter mature

microRNAs (4):
mmu-miR-409-3p, mmu-miR-379-5p, mmu-miR-411-3p, mmu-miR-369-3p
